GMP catabolic process
Canis lupus familiaris, Gene Ontology annotations

The chemical reactions and pathways resulting in the breakdown of GMP, guanosine monophosphate.

Identifier: GO:0046038
Synonyms: GMP breakdown; GMP catabolism; GMP degradation
Parent terms: is a purine ribonucleotide catabolic process; is a purine ribonucleoside monophosphate catabolic process; is a GMP metabolic process
Aspect: biological process
Evidence codes: IEA electronic annotation; ISS sequence or structural similarity

Genes annotated directly (4):
- NT5C (5', 3'-nucleotidase, cytosolic): involved in, IEA
- URAD (ureidoimidazoline (2-oxo-4-hydroxy-4-carboxy-5-) decarboxylase): involved in, IEA
- HPRT1 (hypoxanthine phosphoribosyltransferase 1): involved in, ISS
- XDH (xanthine dehydrogenase): involved in, IEA
